Organism: Mus musculus
Source: Gene Ontology annotations
Aspect: molecular function
Evidence codes: IBA biological aspect of ancestor; IEA electronic annotation; IPI physical interaction; ISO sequence orthology

Genes annotated directly (8):
- Nos1ap: enables, IPI with Nos1 (occurs in heart) PMID:19800018; IBA; ISO; IEA
- Actb (actin, beta): enables, IEA; ISO
- Slc6a4 (solute carrier family 6 (neurotransmitter transporter, serotonin), member 4): enables, IPI with Nos1 PMID:17452640
- Atp2b4 (ATPase, Ca++ transporting, plasma membrane 4): enables, IEA; ISO
- Dmd (dystrophin, muscular dystrophy): enables, IPI with Nos1 PMID:7545544
- Cd74 (CD74 antigen (invariant polypeptide of major histocompatibility complex, class II antigen-associated)): enables, IPI with Nos2 PMID:18003616
- Cav1 (caveolin 1, caveolae protein): enables, IPI with Nos3 (occurs in heart left ventricle; occurs in cardiac muscle cell) PMID:25017399; ISO; IEA
- Scn5a (sodium channel, voltage-gated, type V, alpha): enables, IEA; ISO

Genes annotated directly: enables, ISO (11):
Arg2, Camk2d, Cdh2, Ctnnb1, Dnm1, Dnm2, Dnm3, Nos2, Nos3, Snta1, Sox2

Genes annotated directly: enables, ISO; IEA (4):
Calm1, Calm2, Calm3, Cav3

GO term: nitric-oxide synthase binding
Binding to nitric-oxide synthase.
Identifier: GO:0050998
Synonyms: NOS binding
Parent terms: is a enzyme binding
